# CPSF6 (cleavage and polyadenylation specific factor 6)

Organism: Homo sapiens
Source: ChIP-Atlas target genes
Method: ChIP-seq peaks within 1 kb of the transcription start site, averaged over public experiments; at most 1,000 genes are listed

Genes ranked by mean peak score (1000):
POLR2J3, SLC39A13, ZNF839, PPEF1, PAIP1, DPH7, AMACR, MARCHF6, ZER1, POLG, ASB6, SECISBP2, ATXN7L2, FBXW2, PRSS27, LRRC37A3, FBXO4, POLR3E, GTF2IRD2B, MTMR12, AURKAIP1, TRIP13, BRD9, NIFK, DNAJC9,
BRIX1, TBC1D13, THEM4, IBA57, PDCD6, QSOX2, NCOA5, TRIM44, RIMOC1, LIFR, NOTCH2, CELF1, NELFB, NDST2, ZNF341, MTCH2, NOTCH2NLB, WDR70, TMEM267, METTL26, ARAF, CCDC34, PCCB, SSNA1, ANAPC2,
OSMR, SLC36A4, CPLANE1, DAP, RICTOR, DGKZ, SCAND1, PRKAA1, NTMT1, MAPK8IP3, TMEM185B, SELENOS, COA6, POLE4, RAPGEF1, SUB1, PPP6R3, XRN1, NADK2, RPL37, OTULIN, SMG5, CENPBD1P, NARF, POFUT1,
PLAGL2, JRK, B3GAT3, TARS3, PCIF1, SLC27A4, NDUFS3, KBTBD4, ICE1, PDZD2, PDXDC1, SDE2, NOXA1, RWDD3, KIF27, MAPKAP1, DNAJC21, CCT5, ATPSCKMT, NDUFS7, ETS1, TEAD1, PPP6C, CNTRL, C5,
GCLM, PHKA2, SNAPC5, NGRN, DIDO1, SETX, CLCC1, ATP5F1E, SYNRG, PHF20, NBPF1, EGLN1, TMEM222, CNNM4, TTC9C, HNRNPUL2, KIF21A, SRD5A1, POLR2D, FBXO31, GSTA4, STX16, DIP2B, RPS29, KLHL27,
CTR9, DRAP1, C11orf68, MRPS5, CCDC88A, NCOA4, LDLRAD3, PPIB, CNBP, TAF1D, CXorf58, BKGD, SEMA3C, NUF2, TUT7, TMEM41A, TAF4, ATP6V0C, SMCO4, TM2D3, FAM149B1, ECD, PEX39, SKP2, LMBRD2,
DNAJC11, MTRR, FASTKD3, RNF7, RAB11A, TP53BP2, CDC73, PPP1R3F, ARHGEF5, ADK, GUK1, NR1H3, CCDC138, ACP2, STXBP3, SEC61A1, RPAP3, TRPC4AP, FAM156B, FAM156A, DNAJB12, DAB2, SYP, CBL, ANKH,
HNRNPH1, TTC33, CERS5, EDC4, USP21, TARBP1, RNF220, SCAI, DPY19L4, GOLGA1, WDR25, WARS1, ARHGEF11, C1orf115, ANKRD36C, TOR2A, S100A13, CHTOP, DPP9, METTL25B, ISG20L2, LIN7C, DTWD2, FAM162A, MIX23,
SNX19, CHAMP1, COQ7, ASH1L, ANKRD36, OTUD7B, ZBTB35, NCBP3, TSKU, RELA, RSAD1, MRPL3, CENPH, NAT10, MYO10, DISP3, RPL35, ARPC5L, TVP23B, GCN1, ISCA1, UBAC1, H3-3B, LRRC58, EIF2D,
PRCC, PCBP2, SRSF6, MRPL38, FPGS, GOLPH3, UQCC2, ECI1, ABL1, SFT2D3, MKRN2, PARVA, LPCAT1, SLC35F5, PRDX4, NBN, MTMR9, ZC3H7A, ZBTB26, DYNC2I2, ADPRHL1, DGAT2, BMS1, SLC35H1, ARFGEF2,
CHMP7, CLPTM1L, ATR, MADD, ZYG11B, ZNF622, GXYLT1, DEDD, SNAPIN, RHOT2, TOR1A, USP2, TTLL11, NIPBL, RUVBL1, RPS3, EEFSEC, TRAP1, MAPRE1, EEIG2, SERP1, EIF2A, DYNC1LI2, VMA12, POLDIP2,
DDI2, VPS4A, TENT4A, CPPED1, PUS7, POR, RCE1, PRDM11, RABL2A, PSMD4, ATG16L2, HMGCS1, CDK5RAP2, TPRN, UBQLN1, TMEM68, TGS1, SURF4, CLYBL, SPIN1, TSC1, GFI1B, PPIA, LOC100287896, LIPT2,
MXI1, BCAR3, ATG101, SURF6, GCFC2, LUC7L, NLRX1, VDAC2, NDUFAF6, GMPS, SH2D3C, EBAG9, AP3S2, TMEM141, PRRC2A, FAM3C, SPOUT1, SELENOT, TIMELESS, PUF60, GFM1, AARS2, USP15, SMARCB1, GET4,
STOM, DHX36, CZIB, NCOA3, EIF2S3, H4C12, CHD1L, ARFGAP2, ZFAND4, CSRNP2, SLC35A3, PRKAB2, WDR13, TTC23, LRRC28, EED, SPTAN1, IQGAP1, YAP1, PDCL3, OXCT1, DCXR, SENP1, PFKM, MMP24OS,
MMP24-AS1-EDEM2, TXNDC11, MTF2, JRKL, CIZ1, CCDC82, BICD2, PXYLP1, PREX1, FUBP3, AVPI1, TAS1R1, NOL9, REXO4, FAM133B, YTHDF1, HMCES, CREBZF, STRBP, DESI2, PSMD9, HPD, AKIRIN1, PANK3, SDHAF2,
RABGAP1, CPSF7, SLC35E2B, GTF2A2, C1orf53, SLC44A1, MANBAL, GHITM, THOC3, THAP12, GVQW3, ST3GAL3, SYS1, ITGB5, ZNF143, YY1AP1, MAN2C1, DAP3, SACM1L, PTGER4, CIAO3, ARMH3, TKFC, SNAP47, SEC24A,
JMJD4, DDB1, TIPRL, GDF5, CEP250, NUDT4, NOTCH2NLA, HNRNPF, PRC1, ZNF202, CEP126, PTGES2, USP20, FXN, C9orf78, TAF1B, SIRT1, ACER3, USE1, MYO9B, HAUS8, OSER1, UBQLN2, TOR1B, SVBP,
ERMAP, CIPC, RXYLT1, ZMPSTE24, CSE1L, PDHX, MED10, APIP, ABCD3, GEMIN8, B3GALT4, ZNF239, SS18L1, PSMA7, CASK, ARL6IP1, RC3H2, PGBD2, KIFBP, EXOC3, PRPF19, SDHA, CCDC127, GOLGA5, CREM,
ADPRS, HMBS, ZNF487, NUP160, CRBN, DRC8, ARHGAP29, IPO13, ERCC6, PRKAG1, POLA1, COG2, XTBD1, CEP295, BCAP29, P4HA3, FAM76B, CEP57, TMEM9B, PSMD3, SPPL2A, CDC16, C7orf25, TAF15, LIMS1,
DNM1, ZNF124, ARHGEF35, MRPL48, GAPVD1, TSPAN10, SAMD8, NPLOC4, IQCH, INKA2, DDX20, AAGAB, BASP1, FBXO22, ERCC6L2, SCYL1, H4C15, H4C14, UBE2V2, RAB14, NOMO2, GSN, NUP133, ADO, ITGB1BP1,
CPSF3, TMEM14B, SEC11A, PYGO2, PARK7, LOC101928120, ZNF774, H3C13, H2BC18, UNC50, COA5, RAB22A, TRAF6, RAG1, SENP5, PSRC1, DSTYK, CLTC, RPGR, RNF19A, NOS1AP, SPECC1L, TAF10, RBM18, PANX1,
MRRF, ZFX, POFUT4, ZBTB34, TRIM33, HENMT1, SP1, PPIL1, POLD2, ANKRD40, SEC13, ARHGEF1, ZNF408, TMEM87B, ARHGAP1, EPHX1, PRDM10, EIF1, DYNLRB1, B4GALT7, SRSF4, MICU2, H2BC21, H2AC20, GPSM2,
CLASRP, ZNF652, RBM6, TSNAX, PHF8, ZNG1B, GRSF1, GINS4, KCTD5, ARL8B, SF3A1, LEMD2, FAM227B, DTWD1, CCDC157, ANTKMT, KLHL12, ABCA3, SLC2A8, KDM1A, RALGDS, COA7, SARAF, ZNFX1, RNPS1,
PTPN1, FCHSD2, C6orf89, MCU, CREG1, ALDH1A3, SLC9D1, DCUN1D2, CHMP4B, VPS37C, ANGEL1, NOTCH2NLC, NLE1, EXOSC6, AGL, PSMF1, MARK1, ZNF195, NMNAT1, LZIC, TSN, SREK1, RTF2, FYRD1, TMEM170A,
FRA10AC1, ADSS2, VPS26A, ENDOD1, TSPYL2, FDX1, CFAP410, TEX261, RELT, PPP1CA, PALS1, DLGAP4, CLPB, SNRNP200, ZNF740, NDUFAB1, CSAD, SUMF2, SLC20A1, FH, RPN2, PTAR1, MRPS16, MROH8, PPARD,
ROPN1L, CEP63, BBLN, ANAPC13, SMC1A, RIBC1, POMZP3, NAA60, CDK5RAP1, ANKRD10, PARP1, NDUFS6, ASNS, UHMK1, PAXX, COX5A, TAB3, HLCS, ASH2L, SRP9, NOMO3, FLOT1, EEF2K, AHCYL1, ACOT7,
RHEB, PIP4K2B, SRRM2, HSPA6, AMOTL1, MSTO1, ZMIZ2, ZNF76, ANKRD36B, ADI1, SMARCD1, APPL2, UPF1, UGCG, SPATA33, URGCP, UBE2D4, PMPCA, SLX9, ENTR1, DNPH1, SDC4, NME2, TMEM126B, PSMG1,
MBTPS2, DLG2, CAPN2, NUDT15, AHCY, SIRAL2, CALM1, MRPL40, HIRA, ELOB, B4GAT1, UGGT1, ATF7-NPFF, ATF7, SLC35F3, KATNBL1, SRGAP1, HACD2, STAG1, POGK, HTATSF1, GTF2H2C_2, GTF2H2C, DR1, CYBC1,
COMMD2, CCDC97, UAP1, SSU72, RNF14, DPP8, BRD3OS, AFF4, TMC7, OVCA2, ZNF485, GATAD1, DOLPP1, CARMIL1, ATMIN, MOSPD2, FANCB, ZDHHC17, PSEN2, ERI1, RAB8A, GALNT18, DDX46, DDB2, MYLK,
LANCL2, GNPTAB, ZFR, EEPD1, CAPRIN2, TP53I3, SNF8, VDR, H2AX, OPN3, CMBL, CHML, TFAM, ACACA, TECPR2, RAP1A, CINP, CD99, CCDC91, ACAD9, JAGN1, GMEB2, PPP2R3B, CUL2, TM7SF3,
RASA2, BOLA3, MTCH1, LIX1L, ANKRD33B, ZNF697, XPNPEP1, TTC4, SRCAP, NIT2, LOC730183, ZNF488, TMEM132A, SAYSD1, MRTO4, INPP5E, EMC1, XYLB, TNPO1, SART1, PIK3CB, GTF3C5, CA5B, CTNNAL1, MTHFS,
LINS1, BAG2, ASB7, NUP188, H2AC21, DOLK, ZNF41, TMEM106B, RNASEH2C, TRAM2, HS1BP3, DTX2, ANKRD39, PGBD1, NXF1, IMMP2L, FTH1, DPH6, ZNF326, MDM4, AMFR, RRP15, RETREG1, PON2, MTIF2,
GATAD2A, CDON, CCDC14, TMEM47, PCTP, PIGV, NFYC, NAA35, LIN9, FKBP9, TERF2, PRSS23, PIGX, CEP19, CDIP1, ASPSCR1, RALB, MED13L, MET, ZFP62, MAPK8, COQ9, CIAPIN1, ASCC1, ANAPC16,
WDR41, SAR1A, KLHL35, GPR107, DPH5, SERF1B, SERF1A, ALG6, RGPD8, RGPD5, NRAS, NDUFB7, FITM2, EDF1, ADCK1, ZNF181, TACC1, RNASEH1, PRPF40B, MRPL44, TCAF2, RAC1, NSFL1C, NFATC3, LPGAT1,
TFB2M, STARD9, SLC24A1, OLFM1, INTS14, CNST, LYSET, MOAP1, COX19, SPMIP4, PPM1G, NAXE, CAPN5, ZC3H6, TNS2, RPL26, FXR1, EPRS1, EIF2S2, COPS7A, BTBD1, MAOA, ATP5MC2, SGK3, LPCAT3,
CLCN7, SPECC1, SDK1, DISP1, DCPS, ZFAND1, KAT8, ATRIP, TPRA1, TP53RK, TMEM18, MCM2, HPS5, GTF2H1, EIF4EBP2, STK17A, NCOA6, ACTR10, TTPAL, PDE4DIP, IARS2, COA8, CCDC7, BAG5, VPS37D,
TUBGCP5, RAPGEF3, DDX1, INTS15, SLC30A5, RPRD2, MTARC1, COMMD1, CCT4, OTUD3, JMJD8, EIF3M, EHMT1, AGK, OGDH, NR6A1, XPC, LSM3, GLTP, EXOG, VARS1, SUMF1, FNBP4, TRNT1, SCRIB,
SLCO4A1, RPL5, PIP5K1B, LRRC59, PWP2, NUP214, LOC102724159, ELK1, CLN6, MAK16, DNAJC5, MIS12, DERL2, ZFP1, ZDHHC5, LAMTOR1, CCDC6, SERGEF, PYCR2, NR4A1, NAGK, LRRFIP2, ADPGK, SMPD1, C8orf76,
CUL7, RNF130, RBKS, DAZAP2, BABAM2, AGO3, STEAP3, SIK2, MRPL27, EME1, HYOU1, DNAJC22, BRWD1, PGAP2, SNAI1, NCAPH, LIG4, EFCAB13, ASAP1, ABHD13, ZNF438, SRPRA, PTDSS1, PC, NUBP1,
MTERF3, AHRR, IL1RAP, YWHAB, SUMO2, NOD1, ZNF770, YRDC, PSMC3, CTNNBIP1, CCDC83, C1orf122, TRIP4, PRUNE1, MINDY1, LAMC3, SH3GLB2, RNF168, ICE2, COQ2, ALAD, ABCF1, ZZZ3, MAP2K2, MAN2A2
